# liminal part of alar isthmus

Organism: Mus musculus
Source: Enrichr library Allen Brain Atlas
Set type: genes expressed above or below the brain average in a brain structure
Resource: http://www.brain-map.org/

Up-regulated or higher (301):
ZNF773, Gjd3, Baiap3, Amigo2, Disp1, Peg10, Gata4, C2ORF49, Il12a, Tacr2, Crip3, S1pr2, Podxl2, Lipt1, Nek2, Psmb9, Spdef, Gstcd, Maoa, Efcab9, Maged2, Nsmaf, Spag16, RPS4Y1, Samd4,
Pcsk6, Mrc2, Slc6a20b, Odad2, En1, Neurod4, Ninj2, Unc45b, Ly6g5c, Efemp1, Il24, Plin5, Pcdhac1, Rps6, Abhd15, Invs, Zfp182, Ppl, Gng13, Ebf3, Fen1, Icmt, Sema4g, Clcn5, Il1r1,
Fgfr1, Ptpn11, Ccl28, Ptger2, C2ORF40, Ubfd1, Pax5, Foxd1, Vma12, Pbx3, Cubn, Adamts2, Ccdc180, Ece2, Ldlrad3, Plcxd3, Tekt1, Vsig10l, Sncg, Ubxn10, Cdc7, Cbln3, Hpse, Drd5, Hsf5,
Zcwpw1, Ankk1, Drc11, Nenf, Plce1, Tmx4, Gyg1, Npnt, Mybph, Stk33, Itih4, Gsto2, Xaf1, Fam120c, C19ORF40, C15ORF40, Dnhd1, Catsperg2, Gpld1, Usp18, Npas1, Mex3c, Cxcl2, KIF4A, Sema3f,
Pdcl3, Ghdc, Exd1, Gpr101, Mfng, Lims2, Nek3, Saxo4, Col1a1, Ston2, Tsr2, Pign, Clcnkb, Sfxn1, Dkk1, Calcr, Sycp1, Cdhr4, Ccdc17, Comtd1, Lrrc36, Fxyd6, Rwdd2a, Asb4, Paip2b,
Cygb, Lrrc69, Or13d1, Slc10a4, Spata18, Trappc4, Arhgap5, Crygb, Prkag3, Nup42, Ca9, Igdcc4, Ly6g6d, Haus4, Slc13a1, Slc6a2, Adgrg6, Washc4, Ninl, Hoxc9, Abcb10, Pafah1b3, Gch1, Csta1, Wnt2,
Tmx1, Rpgrip1l, Cxcr5, C8g, Nbr1, Dnpep, Shmt2, Col1a2, Ampd2, Itga8, Lhx1, Egflam, Exph5, Fam47c, Slc18a2, Vtn, Peg3, Abat, Pgrmc2, Ddc, Isl2, Krtdap, Pgm1, Irx4, Rgs2,
C1ORF112, Chat, Styk1, Myo1f, Arl9, Ephb1, Sun3, Spag11b, Grb10, C1ORF111, Ripor3, Mgat4c, Cited1, Ttll8, Cfap100, Tph2, Prmt2, Polr2m, Ibsp, Myl9, C11ORF74, Asl, Rfesd, Phtf1, Lrrtm2,
Anxa2, Cyp20a1, Mecp2, Shroom4, Dll1, Upp1, Lrrc46, Gabrq, Slc6a4, Rnh1, Galm, Dhx35, Mapk15, Mmp27, Nid1, Arhgef15, Terf2ip, Ugt2a2, Or4b1, Cyth4, Klhl1, Maob, Aida, Aff4, Calcb,
Ak7, Bnc2, Ftmt, Klhl14, Scg2, Cd46, Slc47a1, Pcdhgc4, Socs4, Nsun4, Rimklb, Crybb2, Klhdc7a, Nox4, Stbd1, Slc17a8, Awat2, Apoh, Lrrc43, Irx2, Gpc5, Spint1, Nr2e3, Nhej1, Crygn,
Acat2, Aebp1, Parp12, Rac3, Oas2, Sod1, Batf, Usp39, C1ORF189, Hcrtr1, Sc5d, Enkur, Crispld2, Ccdc78, Pik3c2a, S100a13, Styxl2, Klk10, Rab34, Adora3, Rab9b, Carmil3, Capsl, Igsf10, C6ORF201,
Tns1, Gdpd2, Plch1, Pax7, Rdm1, Smad9, Cul4b, Rps20, Zfp551, Apeh, Hmgcll1, Paqr6, Slc6a12, Wdpcp, Rcan3, C20ORF96, Tmem212, Slc5a7, Cd83, Kcnk5, Ttc16, Pth2r, Mageb5, Grem2, Slc18a3,
Agr3

Down-regulated or lower (300):
Sec24c, Hes1, Vps16, Hsd3b7, Peli1, Pkhd1, Ppp1ca, LOC100130301, Gcnt1, Acmsd, Vma22, Alg9, Paics, Aplf, Tox3, Ccs, C5ORF30, Dhx33, Syde2, C19ORF43, Comt, Tmprss7, Rdh5, Ivns1abp, Tmem220,
Nab2, Arf6, Prkch, Crtc2, Tmem247, Birc3, Adgrg4, Zbtb35, Fxyd5, Cinp, Fjx1, Gadd45b, Kcnj4, Foxl1, Gpr35, Med13, Neurl4, Wdr86, Arhgap19, Pcdh8, Ddit4l, Sec63, Gja4, ZNF729, Cmpk1,
Tmem120b, Tiam1, Osgin1, Inmt, Inhbe, Dzip1l, Ptk2b, Hmgxb3, Nrg4, Tbx10, Il10, Azin1, ZNF208, Fgfr1op2, Carm1, Bcl7c, Lancl2, Rem2, Entpd5, Ripk3, Clca2, Nanp, Adamts6, Atp11b, ISY1-RAB43,
Kif18a, Poc1a, Dlgap5, Nol3, Arl13a, Nt5c, Acvr1c, ZNF446, Iqce, Tbx6, Trpm5, Birc5, Ythdc1, Il18bp, Adh7, Gpr152, Tmem161b, Cd226, Fars2, Mier2, Epsti1, Asb2, Slf1, Sfxn2, Spryd4,
Tram2, Aste1, Mgam, Gpr61, Pcdh9, Prrx1, Mef2c, Haus1, Abhd5, Prr12, Top3b, Plxna2, Abhd2, Tspan33, Ddah2, Eps8l1, Sptlc3, Ssh1, Lypd4, Rala, Hivep2, Homer2, Tab2, Mrps31, Krtcap2,
Hlf, Ramp1, Aup1, Galnt4, Zfp770, Mixl1, Alkbh1, Shmt1, Prkab1, Lad1, Jmjd8, Ptger4, Socs6, Mkrn1, Pecr, Cemip2, Tssk4, Phf21b, Vps4a, Actn4, Mrps23, T, Rgs4, Evc, Ilkap,
Ankrd33b, Ap4m1, C4ORF22, Il34, Fam53a, Hrh2, Ipo13, Pkn2, Plaur, Yap1, Mdfi, Crym, Mrgprx3-ps, Dnajb11, Thpo, Usp16, Per1, C20ORF173, Srbd1, Fance, Angel2, Or9q1, Hoxb8, Zxdc, Cnot6l,
Tnfrsf11b, Tcf12, Epha7, Bcl2l12, Mat2b, Stk3, Nmt2, Mrgprx2, Fbxl6, Cryba4, Raver2, Tyrp1, Hdac9, Xirp2, Ube2t, Gabra4, Art4, Psmd8, Hars2, Cyp17a1, Ccdc86, Ralgps2, Zdhhc4, Bsx, Dpm3,
Eefsec, Adamts15, Il36a, Axin2, Alkbh8, Ptpn3, Ankrd45, Lrrc57, Vps13c, Slc25a32, Zdhhc6, Qtrt1, Hoxd13, Col6a6, Nuf2, C2ORF88, Eif2s1, Col4a4, Cdk13, C1qtnf7, Cxcr1, Twf2, Grhl1, Adgrf5, Cdca7,
Dusp4, Lrp2, Matn2, Tgfb3, Kcnh3, Foxg1, Tiam2, Cpsf4l, Marco, Nuak1, Gc, Rpl3l, Ehd2, Arl15, Dppa4, Pou5f1, Tctn2, Pitx3, Rtn4rl1, Htr6, Rnf121, Slc25a22, Slc6a6, Mia2, Adamts18,
Lmo7, Tnfaip2, Thrb, Akap13, Pla2g2f, Exosc6, Cdc14a, Otoa, Dscam, Klhl15, Hivep3, Rtl3, Dnajc16, Rgs20, Adora1, Otulinl, Tm7sf2, Abhd12b, Slc44a3, Gtf2h1, Acap2, Gtf3c5, Sod3, Gba2, Dlgap1,
Dio2, Tipin, Qtgal, Sult1c2, Cyp24a1, Csrnp2, Blvrb, Lypd3, Etfdh, Hycc1, Eaf2, Calr3, Slc10a1, Trim11, Ttl, Trip13, Ubxn6, C14ORF180, Camk1g, Inhba, Deptor, Tmem196, Il6ra, Obscn, Cfap52
